Decreased Fasting Circulating Glucose Level MP:0013278
Mus musculus, Enrichr library MGI Mammalian Phenotype Level 4 2024

Set type: genes associated with a phenotype
Resource: http://www.informatics.jax.org/

Genes (179):
Klhl32, Sfxn5, Tiparp, Igf2bp2, Ndrg1, Evi5, Coq8b, Spock1, Cldn12, Mkrn3, Nobox, Chp2, Gnao1, Fstl1, Spata7, Mpz, Rbp1, Rexo2, Prl3d1, Acadvl, Nt5dc3, Vti1a, Stox2, Hadhb, Nadk2,
Ces1g, ARF2P, Pkn3, Akr1d1, Foxa3, Gabra2, Poc1a, H13, Rnf10, Vegfb, Rapgef4, Nrxn1, Hc, C8ORF44-SGK3, Arpc5l, Dcun1d3, Gpr82, Pigc, Pkn1, DEFB128, Rrp8, Cluh, Fbxo2, Mapk15, Cbx6,
Cry1, Tdrkh, Gpc4, Impact, Emc10, Dsc3, Ap1s2, Akr1b10, Gbe1, C3ORF84, Nos3, Cxcl9, Slc6a6, Setd4, Ghrh, Sbf1, Sox17, C17ORF100, Alkbh7, Mars2, Gls2, Crtc2, Dlgap4, Actb, Macir,
Hibadh, Clu, Tnfaip3, Cd36, Jmjd4, Il1a, Trps1, Agl, Mep1a, Irf8, Jup, Atrip, Mir184, Msi2, Prag1, Eml1, Arid1b, Rfx7, Itga11, Foxo6, Pkd2l2, Phkb, Creg2, Cldn4, Cnot3,
Sart1, Rnf133, Kcnj11, Slc24a5, Creb3, Irx3, Cyb5r3, Ncoa1, Patl1, Srp9, Itch, Gcgr, Slc6a8, Jam3, Clvs1, Wdtc1, Sptssb, Rgs2, Wwp1, Fmo5, Adra2a, Lpin2, Bhlhe40, Cacna1b, C1qa,
Tspan13, Rab43, Kif21a, Ehf, Tafa2, Alg2, Or4m1, Adgra1, Prkab1, Nfatc4, Baz2a, Trim55, Trim39, Masp1, Usp15, Cyb561, Rras, Map3k1, Ccl25, Helz2, Dgkd, Pygl, Tulp3, Tubb4a, Tmtc4,
Irgm1, Gys2, Tcerg1l, Tmem79, Hecw1, Plac9, Spry4, Gkn2, Tnni2, Hoxc12, Prkaa2, Ppm1a, Slc43a2, C1qtnf5, Htr7, Gramd1c, Rbm6, Camk1, Atp8b1, Elmo1, Sp5, Tenm4, Robo4, Paox, Qsox1,
Zbtb22, Cdh23, Jade2, Gtpbp10
